# alpha-N-acetylgalactosaminidase activity

Organism: Macaca mulatta
Source: Gene Ontology annotations
Aspect: molecular function
Evidence codes: IEA electronic annotation

Catalysis of the hydrolysis of terminal non-reducing N-acetyl-D-galactosamine residues in N-acetyl-alpha-D-galactosaminides.

Genes annotated directly (1):
- NAGA (alpha-N-acetylgalactosaminidase): enables, IEA

Identifier: GO:0008456
Parent terms: is a hexosaminidase activity
